GO term: regulation of protein localization
Species: Rattus norvegicus
Database: Gene Ontology annotations
Description: Any process that modulates the frequency, rate or extent of any process in which a protein is transported to, or maintained in, a specific location.
Identifier: GO:0032880
Synonyms: regulation of cellular protein localisation; regulation of cellular protein localization; regulation of protein localisation
Parent terms: is a regulation of localization
Regulates: regulates intracellular protein localization
Child terms with annotated genes: regulation of establishment of protein localization (590); regulation of protein localization to lysosome (6); regulation of protein localization to cell-cell junction (6); regulation of protein localization to nucleus (170); regulation of protein localization to spindle pole body (1); regulation of protein localization to synapse (38); regulation of protein localization to microtubule (5); regulation of protein localization to cilium (17); regulation of protein localization to mitochondrion (27); negative regulation of protein localization (267); positive regulation of protein localization (518); regulation of protein localization to cell periphery (178); regulation of protein localization to centrosome (14); regulation of protein localization to chromosome, telomeric region (4); regulation of protein localization to phagocytic vesicle (3); regulation of protein localization to kinetochore (2); regulation of protein localization to membrane (208); regulation of protein localization to endoplasmic reticulum (6); regulation of protein localization to chromatin (13); regulation of protein localization to endosome (15); regulation of protein localization to cell leading edge (3); regulation of protein localization to cell surface (45)
Aspect: biological process
Further genes annotated only to more specific terms: 924
Evidence codes: IBA biological aspect of ancestor; IDA direct assay; IEA electronic annotation; IMP mutant phenotype; ISO sequence orthology; ISS sequence or structural similarity

Genes annotated directly (24):
- Adcyap1 (adenylate cyclase activating polypeptide 1): involved in, IDA PMID:9603988; IBA; IEA; ISO
- Akt1 (AKT serine/threonine kinase 1): acts upstream of or within, IMP PMID:17715136; ISO | involved in, ISO
- Camk1 (calcium/calmodulin-dependent protein kinase I): involved in, IBA
- Cdh2 (cadherin 2): involved in, IMP PMID:16515795
- Cep120 (centrosomal protein 120): acts upstream of or within, ISO | involved in, IEA
- Dlg1 (discs large MAGUK scaffold protein 1): involved in, IMP PMID:17635915; IEA
- Ghrh (growth hormone releasing hormone): involved in, IBA
- Map2 (microtubule-associated protein 2): involved in, IMP (has input Trim46; occurs in sensory neuron of dorsal root ganglion; has start location axon initial segment; has target end location axon hillock) PMID:28426968; ISO
- Myo1a (myosin IA): involved in, IMP PMID:15138292
- Myo5b (myosin Vb): involved in, IMP PMID:18701652
- Plekhm2 (pleckstrin homology and RUN domain containing M2): involved in, IBA; IEA; ISO
- Ptch1 (patched 1): acts upstream of or within, ISO | involved in, ISO
- Rab14 (RAB14, member RAS oncogene family): involved in, IDA PMID:18429929; IMP PMID:18701652; ISO
- Rab8a (RAB8A, member RAS oncogene family): involved in, IMP PMID:18701652
- Rack1 (receptor for activated C kinase 1): involved in, ISS
- Sgk1 (serum/glucocorticoid regulated kinase 1): acts upstream of or within, IMP PMID:17715136
- Tbc1d1 (TBC1 domain family member 1): involved in, IMP PMID:18701652
- Tesk1 (testis associated actin remodelling kinase 1): involved in, IDA (has target end location cytoplasmic vesicle; has target start location cytosol; has input Spred1) PMID:18216281
- Tmem231 (transmembrane protein 231): acts upstream of or within, ISO | involved in, IBA
- Trim30c (tripartite motif-containing 30C): involved in, IBA
- Trim46 (tripartite motif-containing 46): involved in, IMP (has input UniProtKB:P11137; occurs in sensory neuron of dorsal root ganglion; has start location axon hillock; has target end location axon initial segment) PMID:28426968; IEA; ISO
- Vip (vasoactive intestinal peptide): involved in, IDA PMID:9603988; IBA; IEA; ISO
- Wdpcp (WD repeat containing planar cell polarity effector): involved in, ISS
- Wnt5a (Wnt family member 5A): acts upstream of or within, ISO | involved in, ISO

Genes annotated directly: involved in, ISO (20):
- Vps4a (vacuolar protein sorting 4 homolog A)
- Mapk8 (mitogen-activated protein kinase 8)
- Dsg2 (desmoglein 2)
- Rab9a (RAB9A, member RAS oncogene family)
- Dvl3 (dishevelled segment polarity protein 3)
- Trim5 (tripartite motif-containing 5)
- Ooep (oocyte expressed protein)
- Dnajb2 (DnaJ heat shock protein family (Hsp40) member B2)
- Nlrp5 (NLR family, pyrin domain containing 5)
- Swap70 (switching B-cell complex subunit SWAP70)
- Picalm (phosphatidylinositol binding clathrin assembly protein)
- Csnk1e (casein kinase 1, epsilon)
- Tpr (translocated promoter region, nuclear basket protein)
- Patj (PATJ, crumbs cell polarity complex component)
- Hsp90ab1 (heat shock protein 90 alpha family class B member 1)
- Fkbp1a (FKBP prolyl isomerase 1A)
- Sfn (stratifin)
- Nkx3-1 (NK3 homeobox 1)
- Dnajb6 (DnaJ heat shock protein family (Hsp40) member B6)
- Ins2 (insulin 2)

Genes annotated directly: acts upstream of or within, ISO (43):
- Cdh1 (cadherin 1)
- Icmt (isoprenylcysteine carboxyl methyltransferase)
- Celsr3 (cadherin, EGF LAG seven-pass G-type receptor 3)
- Nnat (neuronatin)
- Parp1 (poly (ADP-ribose) polymerase 1)
- Ehbp1l1 (EH domain binding protein 1-like 1)
- Rabgap1l (RAB GTPase activating protein 1-like)
- Dmxl1 (Dmx-like 1)
- Arhgdig (Rho GDP dissociation inhibitor gamma)
- Celsr2 (cadherin, EGF LAG seven-pass G-type receptor 2)
- Ddx4 (DEAD-box helicase 4)
- B9d1 (B9 domain containing 1)
- Tex15 (testis expressed 15, meiosis and synapsis associated)
- Rsl1d1 (ribosomal L1 domain containing 1)
- Mycbp2 (MYC binding protein 2)
- Vhl (von Hippel-Lindau tumor suppressor)
- Traf7 (TNF receptor associated factor 7)
- Wnt8a (Wnt family member 8A)
- Six4 (SIX homeobox 4)
- Arhgdia (Rho GDP dissociation inhibitor alpha)
- Ttc8 (tetratricopeptide repeat domain 8)
- Sik3 (SIK family kinase 3)
- Eps15 (epidermal growth factor receptor pathway substrate 15)
- Septin2 (septin 2)
- Sun5 (Sad1 and UNC84 domain containing 5)
- Tmem184a (transmembrane protein 184A)
- Kdm1a (lysine demethylase 1A)
- Ufl1 (Ufm1-specific ligase 1)
- Ralgapa2 (Ral GTPase activating protein catalytic subunit alpha 2)
- Notch4 (notch receptor 4)
- Cntln (centlein)
- Ralgapb (Ral GTPase activating protein non-catalytic subunit beta)
- Six1 (SIX homeobox 1)
- Rnf168 (ring finger protein 168)
- Sycp1 (synaptonemal complex protein 1)
- Ccne1 (cyclin E1)
- Cwh43 (cell wall biogenesis 43 C-terminal homolog)
- Bcl2 (BCL2, apoptosis regulator)
- Wasl (WASP like actin nucleation promoting factor)
- Nckap1 (NCK-associated protein 1)
- Ccne2 (cyclin E2)
- Prnp (prion protein)
- Pmfbp1 (polyamine modulated factor 1 binding protein 1)

Genes annotated directly: involved in, IEA; ISO (12):
- Casp3 (caspase 3)
- Bmper (BMP-binding endothelial regulator)
- Dvl1 (dishevelled segment polarity protein 1)
- Trim17 (tripartite motif-containing 17)
- Mmd2 (monocyte to macrophage differentiation-associated 2)
- Usp8 (ubiquitin specific peptidase 8)
- Mmd (monocyte to macrophage differentiation-associated)
- Hsp90aa1 (heat shock protein 90 alpha family class A member 1)
- Stx6 (syntaxin 6)
- Ppm1f (protein phosphatase, Mg2+/Mn2+ dependent, 1F)
- Rab23 (RAB23, member RAS oncogene family)
- Trim25 (tripartite motif-containing 25)

Genes annotated directly: involved in, ISS; ISO (6):
- Aak1 (AP2 associated kinase 1)
- Dzip1l (DAZ interacting zinc finger protein 1-like)
- Gsk3b (glycogen synthase kinase 3 beta)
- Inppl1 (inositol polyphosphate phosphatase-like 1)
- Khdc3 (KH domain containing 3, subcortical maternal complex member)
- Slc26a4 (solute carrier family 26 member 4)

Genes annotated directly: involved in, ISS; IEA; ISO (6):
Itgb3, Krt5, C9orf72, Dsp, Ywhag, Bora
